Disease: Urologic Neoplasms
Species: Homo sapiens
Database: DisGeNET, curated associations
UMLS: C0042076
Class: Neoplastic Process

Associated genes (8):
- VEGFA (vascular endothelial growth factor A): score 0.32; CTD; 1 papers
- ATR (ATR checkpoint kinase): score 0.30; CTD; 1 papers
- CCND1 (cyclin D1): score 0.30; CTD; 1 papers
- FHIT (fragile histidine triad diadenosine triphosphatase): score 0.30; CTD; 1 papers
- OGG1 (8-oxoguanine DNA glycosylase): score 0.30; CTD; 1 papers
- SULT1A1 (sulfotransferase family 1A member 1): score 0.30; CTD; 1 papers
- TP53 (tumor protein p53): score 0.30; CTD; 1 papers
- WWOX (WW domain containing oxidoreductase): score 0.30; CTD; 1 papers
